Organism: Candida dubliniensis CD36
Source: Gene Ontology annotations
Aspect: molecular function
Evidence codes: IEA electronic annotation

Genes annotated directly (1):
- CD36_64604 (aspartate/glutamate transporter): enables, IEA

GO term: L-serine transmembrane transporter activity
Enables the transfer of L-serine from one side of a membrane to the other. L-serine is the L-enantiomer of 2-amino-3-hydroxypropanoic acid.
Identifier: GO:0015194
Parent terms: is a L-amino acid transmembrane transporter activity
